Disease: hydrolethalus syndrome
Species: Homo sapiens
Database: GenCC gene-disease validity submissions
Identifier: MONDO:0006037

Genes (2):
- HYLS1 (HYLS1 centriolar and ciliogenesis associated): moderate (autosomal recessive, ClinGen) PMID:15843405 PMID:19656802; supportive (autosomal recessive, Orphanet) PMID:15843405 PMID:18648327
- KIF7 (kinesin family member 7): supportive (autosomal recessive, Orphanet) PMID:21552264
